Phenotype: Spasticity (part 2 of 3)
Species: Homo sapiens
Database: Human Phenotype Ontology gene annotations
Description: A motor disorder characterized by a velocity-dependent increase in tonic stretch reflexes with increased muscle tone, exaggerated (hyperexcitable) tendon reflexes.
Identifier: HP:0001257
Synonyms: Involuntary muscle stiffness, contraction, or spasm; Muscle spasticity; Muscular spasticity
Parent terms: is a Hypertonia; is a Upper motor neuron dysfunction
Child terms with annotated genes: Spastic gait (83); Opisthotonus (68); Progressive spasticity (32); Spastic dysarthria (26); Spasticity of facial muscles (2); Spasticity of pharyngeal muscles (1); Appendicular spasticity (466)

Genes with this phenotype in their diseases, continued:
- GBE1: Adult polyglucosan body disease (ORPHA:206583, very frequent)
- GCH1: dystonia 5 (OMIM:128230, 1/4)
- GDAP2: spinocerebellar ataxia, autosomal recessive 27 (OMIM:618369, 1/2)
- GEMIN4: neurodevelopmental disorder with microcephaly, cataracts, and renal abnormalities (OMIM:617913, 1/3)
- GFAP: Alexander disease (OMIM:203450); Alexander disease type II (ORPHA:363722, frequent); Alexander disease type I (ORPHA:363717, occasional)
- GFM1: hepatoencephalopathy due to combined oxidative phosphorylation defect type 1 (OMIM:609060); Hepatoencephalopathy due to combined oxidative phosphorylation defect type 1 (ORPHA:137681, occasional)
- GFM2: combined oxidative phosphorylation deficiency 39 (OMIM:618397)
- GJA1: Oculodentodigital dysplasia (ORPHA:2710, frequent); oculodentodigital dysplasia (OMIM:164200)
- GLB1: GM1 gangliosidosis type 1 (ORPHA:79255, frequent)
- GLE1: Amyotrophic lateral sclerosis (ORPHA:803, frequent)
- GLI2: Midline interhemispheric variant of holoprosencephaly (ORPHA:93926, frequent); Lobar holoprosencephaly (ORPHA:93924, occasional); Alobar holoprosencephaly (ORPHA:93925, frequent); 1 more
- GLRA1: Hereditary hyperekplexia (ORPHA:3197, very frequent)
- GLRB: Hereditary hyperekplexia (ORPHA:3197, very frequent)
- GLRX5: spasticity-ataxia-gait anomalies syndrome (OMIM:616859)
- GLT8D1: Amyotrophic lateral sclerosis (ORPHA:803, frequent)
- GLYCTK: D-glyceric aciduria (ORPHA:941, frequent); D-glyceric aciduria (OMIM:220120, 1/3)
- GMPPA: alacrima, achalasia, and impaired intellectual development syndrome (OMIM:615510, 2/10)
- GNAO1: Early infantile developmental and epileptic encephalopathy (ORPHA:1934, occasional); neurodevelopmental disorder with involuntary movements (OMIM:617493)
- GPAA1: Neurodevelopmental delay-seizures-ophthalmic anomalies-osteopenia-cerebellar atrophy syndrome (ORPHA:529665, frequent); glycosylphosphatidylinositol biosynthesis defect 15 (OMIM:617810, 4/9)
- GPHN: Hereditary hyperekplexia (ORPHA:3197, very frequent)
- GPRC5B: megalencephalic leukoencephalopathy with subcortical cysts 3 (OMIM:620447, 3/3); Megalencephalic leukoencephalopathy with subcortical cysts (ORPHA:2478, frequent)
- GPT2: glutamate pyruvate transaminase 2 deficiency (OMIM:616281, 10/13)
- GRIA2: neurodevelopmental disorder with language impairment and behavioral abnormalities (OMIM:618917, 1/22)
- GRIA3: X-linked intellectual disability due to GRIA3 mutations (ORPHA:364028, occasional)
- GRIA4 (glutamate ionotropic receptor AMPA type subunit 4): neurodevelopmental disorder with or without seizures and gait abnormalities (OMIM:617864, 2/5)
- GRIN1: Early infantile developmental and epileptic encephalopathy (ORPHA:1934, occasional); Bilateral generalized polymicrogyria (ORPHA:208447, frequent); neurodevelopmental disorder with or without hyperkinetic movements and seizures, autosomal recessive (OMIM:617820, 2/2); 1 more
- GRIN2B: developmental and epileptic encephalopathy, 27 (OMIM:616139); intellectual developmental disorder, autosomal dominant 6, with or without seizures (OMIM:613970)
- GRIN2D: Non-specific early-onset epileptic encephalopathy (ORPHA:442835, occasional)
- GRM1: spinocerebellar ataxia 44 (OMIM:617691, 1/7)
- GRM7 (glutamate metabotropic receptor 7): Early infantile developmental and epileptic encephalopathy (ORPHA:1934, occasional)
- GTF2E2: Trichothiodystrophy (ORPHA:33364, occasional)
- GTF2H5: Trichothiodystrophy (ORPHA:33364, occasional)
- GTF2I: Williams syndrome (ORPHA:904, frequent)
- GTF2IRD1: Williams syndrome (ORPHA:904, frequent)
- GTF2IRD2: Williams syndrome (ORPHA:904, frequent)
- GTF3C3: neurodevelopmental disorder with dysmorphic facies, brain anomalies, and seizures (OMIM:621201, 3/3)
- GTPBP2: Jaberi-Elahi syndrome (OMIM:617988, 1/3)
- GUF1 (GTP binding elongation factor GUF1): developmental and epileptic encephalopathy, 40 (OMIM:617065, 1/3)
- H3-3A: Bryant-Li-Bhoj neurodevelopmental syndrome 1 (OMIM:619720, 6/33)
- H4C5: Tessadori-Van Haaften neurodevelopmental syndrome 3 (OMIM:619950, 1/17)
- HACE1: Spastic paraplegia-severe developmental delay-epilepsy syndrome (ORPHA:464282, frequent)
- HCN1: Non-specific early-onset epileptic encephalopathy (ORPHA:442835, occasional)
- HEPACAM: Megalencephalic leukoencephalopathy with subcortical cysts (ORPHA:2478, frequent); megalencephalic leukoencephalopathy with subcortical cysts 1 (OMIM:604004)
- HEXB: Sandhoff disease, adult form (ORPHA:309169, frequent); Sandhoff disease, infantile form (ORPHA:309155, frequent); Sandhoff disease (OMIM:268800, 2/5)
- HID1: developmental and epileptic encephalopathy 105 with hypopituitarism (OMIM:619983, 3/6)
- HIKESHI: leukodystrophy, hypomyelinating, 13 (OMIM:616881, 3/6)
- HIVEP2: intellectual developmental disorder, autosomal dominant 43 (OMIM:616977, 2/2)
- HLA-DQB1: multiple sclerosis (OMIM:126200)
- HLA-DRB1: multiple sclerosis (OMIM:126200)
- HMGCL: 3-hydroxy-3-methylglutaric aciduria (ORPHA:20, very rare); 3-hydroxy-3-methylglutaric aciduria (OMIM:246450, 1/34)
- HNRNPA1: Amyotrophic lateral sclerosis (ORPHA:803, frequent)
- HPRT1: Lesch-Nyhan syndrome (ORPHA:510, very frequent); Lesch-Nyhan syndrome (OMIM:300322)
- HSD17B10: HSD10 mitochondrial disease (OMIM:300438)
- HTRA1: Cerebral autosomal recessive arteriopathy-subcortical infarcts-leukoencephalopathy (ORPHA:199354, frequent); cerebral arteriopathy, autosomal recessive, with subcortical infarcts and leukoencephalopathy 2 (OMIM:600142)
- HTRA2: Young-onset Parkinson disease (ORPHA:2828, occasional)
- HTT: Lopes-Maciel-Rodan syndrome (OMIM:617435)
- IARS1: Growth delay-intellectual disability-hepatopathy syndrome (ORPHA:541423, occasional); growth retardation, intellectual developmental disorder, hypotonia, and hepatopathy (OMIM:617093, 1/3)
- IARS2: Leigh syndrome (ORPHA:506, occasional)
- IBA57: Multiple mitochondrial dysfunctions syndrome type 3 (ORPHA:363424, frequent)
- IFIH1: Aicardi-Goutières syndrome (ORPHA:51, very frequent)
- IFT172: Bardet-Biedl syndrome (ORPHA:110, occasional)
- IFT27 (intraflagellar transport 27): Bardet-Biedl syndrome (ORPHA:110, occasional)
- IFT56: biliary, renal, neurologic, and skeletal syndrome (OMIM:619534, 1/6)
- IFT74: Bardet-Biedl syndrome (ORPHA:110, occasional)
- IKBKG: Incontinentia pigmenti (ORPHA:464, occasional); incontinentia pigmenti (OMIM:308300)
- IREB2: neurodegeneration, early-onset, with choreoathetoid movements and microcytic anemia (OMIM:618451, 1/1)
- IRF2BPL: neurodevelopmental disorder with regression, abnormal movements, loss of speech, and seizures (OMIM:618088, 2/7)
- ISCA1: Multiple mitochondrial dysfunctions syndrome type 5 (ORPHA:569274, very frequent); multiple mitochondrial dysfunctions syndrome 5 (OMIM:617613, 2/2)
- ISCA2: multiple mitochondrial dysfunctions syndrome 4 (OMIM:616370, 6/6)
- ITM2B: ITM2B-related cerebral amyloid angiopathy 2 (OMIM:117300); ABri amyloidosis (OMIM:176500)
- ITPR1: spinocerebellar ataxia type 15/16 (OMIM:606658, 1/9)
- JAM3: porencephaly-microcephaly-bilateral congenital cataract syndrome (OMIM:613730, 3/3)
- KATNB1: lissencephaly 6 with microcephaly (OMIM:616212, 2/5)
- KCNA1: Early infantile developmental and epileptic encephalopathy (ORPHA:1934, occasional)
- KCNA2: Non-specific early-onset epileptic encephalopathy (ORPHA:442835, occasional)
- KCNB1: Non-specific early-onset epileptic encephalopathy (ORPHA:442835, occasional)
- KCNC2: Non-specific early-onset epileptic encephalopathy (ORPHA:442835, occasional)
- KCNC3: spinocerebellar ataxia type 13 (OMIM:605259, 1/12)
- KCNH5: Non-specific early-onset epileptic encephalopathy (ORPHA:442835, occasional)
- KCNT1: developmental and epileptic encephalopathy, 14 (OMIM:614959)
- KDM2B: neurodevelopmental disorder with congenital cardiac defects and variable renal and ocular abnormalities (OMIM:621474, 1/1)
- KDM5C: KDM5C-related syndromic X-linked intellectual disability (ORPHA:85279, frequent); intellectual developmental disorder, X-linked, syndromic, Claes-Jensen type (OMIM:300534, 7/20)
- KIF11: Microcephaly-chorioretinopathy-lymphedema syndrome (ORPHA:2526, occasional)
- KIF1A (kinesin family member 1A): hereditary spastic paraplegia 30B (OMIM:620607, 11/11); intellectual disability, autosomal dominant 9 (OMIM:614255, 13/14)
- KIF1C: Autosomal spastic paraplegia type 58 (ORPHA:397946, frequent); spastic ataxia 2 (OMIM:611302, 4/7)
- KLC4 (kinesin light chain 4): early-childhood-onset neurodegeneration with retinitis pigmentosa, sensorineural hearing loss, and demyelinating peripheral neuropathy (OMIM:621129, 1/1)
- KMT2B (lysine methyltransferase 2B): dystonia 28, childhood-onset (OMIM:617284, occasional)
- KRAS: Encephalocraniocutaneous lipomatosis (ORPHA:2396, frequent)
- L1CAM (L1 cell adhesion molecule): X-linked complicated corpus callosum dysgenesis (OMIM:304100); X-linked hydrocephalus with stenosis of the aqueduct of Sylvius (OMIM:307000, 2/5); Hydrocephalus with stenosis of the aqueduct of Sylvius (ORPHA:2182, very frequent); 1 more
- LAGE3: Galloway-Mowat syndrome 2, X-linked (OMIM:301006, 2/3)
- LETM1: neurodegeneration, childhood-onset, with multisystem involvement due to mitochondrial dysfunction (OMIM:620089, 8/15)
- LGI1: Early infantile developmental and epileptic encephalopathy (ORPHA:1934, occasional); developmental and epileptic encephalopathy 121 (OMIM:621475, 4/4)
- LIMK1: Williams syndrome (ORPHA:904, frequent)
- LINGO1: intellectual developmental disorder, autosomal recessive 64 (OMIM:618103, 2/5)
- LMBRD2: developmental delay with variable neurologic and brain abnormalities (OMIM:619694, 3/10)
- LMNB1: Adult-onset autosomal dominant leukodystrophy (ORPHA:99027, frequent)
- LRP12: Amyotrophic lateral sclerosis (ORPHA:803, frequent)
- LRPPRC (leucine rich pentatricopeptide repeat containing): congenital lactic acidosis, Saguenay-Lac-Saint-Jean type (OMIM:220111, 1/10); Congenital lactic acidosis, Saguenay-Lac-Saint-Jean type (ORPHA:70472, frequent)
- LRRC8C: telangiectasia, impaired intellectual development, microcephaly, metaphyseal dysplasia, eye abnormalities, and short stature (OMIM:621056, 1/2)
- LRRK2: Young-onset Parkinson disease (ORPHA:2828, occasional)
- LSM11: Aicardi-Goutières syndrome (ORPHA:51, very frequent)
- LSM7: leukodystrophy and cerebellar atrophy (OMIM:621191, 1/1)
- LYRM7: mitochondrial complex III deficiency nuclear type 8 (OMIM:615838, 6/6)
- LZTFL1: Bardet-Biedl syndrome (ORPHA:110, occasional)
- MACF1: lissencephaly 9 with complex brainstem malformation (OMIM:618325, 3/9); Posterior-predominant lissencephaly-broad flat pons and medulla-midline crossing defects syndrome (ORPHA:572013, occasional)
- MAG: hereditary spastic paraplegia 75 (OMIM:616680, 5/5); Autosomal recessive spastic paraplegia type 75 (ORPHA:459056, very frequent)
- MAN2B1 (mannosidase alpha class 2B member 1): alpha-mannosidosis (OMIM:248500)
- MARS1: spastic paraplegia 70, autosomal recessive (OMIM:620323, 6/6)
- MARS2: Autosomal recessive spastic ataxia with leukoencephalopathy (ORPHA:314603, frequent); spastic ataxia 3 (OMIM:611390, 54/54)
- MATR3: Amyotrophic lateral sclerosis (ORPHA:803, frequent)
- MAU2: Cornelia de Lange syndrome 7 (OMIM:621570, 2/2)
- MCCC1 (methylcrotonyl-CoA carboxylase subunit 1): 3-methylcrotonyl-CoA carboxylase deficiency (ORPHA:6, occasional)
- MCCC2: 3-methylcrotonyl-CoA carboxylase deficiency (ORPHA:6, occasional)
- MCEE: methylmalonic acidemia due to methylmalonyl-CoA epimerase deficiency (OMIM:251120, 1/1)
- MDGA2: Non-specific early-onset epileptic encephalopathy (ORPHA:442835, occasional)
- MECP2: Atypical Rett syndrome (ORPHA:3095, frequent); Rett syndrome (OMIM:312750); MECP2-related severe neonatal encephalopathy (ORPHA:209370, frequent)
- MECR: dystonia, childhood-onset, with optic atrophy and basal ganglia abnormalities (OMIM:617282, 1/7); MEPAN syndrome (ORPHA:508093, occasional)
- MED12: FG syndrome 1 (OMIM:305450, 2/4)
- MED17: infantile cerebral and cerebellar atrophy with postnatal progressive microcephaly (OMIM:613668, 5/5)
- MED23: intellectual developmental disorder, autosomal recessive 18, with or without epilepsy (OMIM:614249, 3/3)
- MED25: congenital cataract-microcephaly-nevus flammeus simplex-severe intellectual disability syndrome (OMIM:616449); Basel-Vanagaite-Smirin-Yosef syndrome (ORPHA:464738, occasional)
- MED27: neurodevelopmental disorder with spasticity, cataracts, and cerebellar hypoplasia (OMIM:619286, 13/15)
- METTL27: Williams syndrome (ORPHA:904, frequent)
- MFF: MFF-related encephalopathy due to mitochondrial and peroxisomal fission defect (ORPHA:485421, frequent); encephalopathy due to defective mitochondrial and peroxisomal fission 2 (OMIM:617086, 4/4)
- MFN2: Charcot-Marie-Tooth disease type 2A2 (OMIM:609260, occasional)
- MICOS13: combined oxidative phosphorylation deficiency 37 (OMIM:618329, 1/2)
- MKKS: Bardet-Biedl syndrome (ORPHA:110, occasional)
- MKS1: Bardet-Biedl syndrome (ORPHA:110, occasional)
- MLC1: Megalencephalic leukoencephalopathy with subcortical cysts (ORPHA:2478, frequent); megalencephalic leukoencephalopathy with subcortical cysts 1 (OMIM:604004)
- MORC2: developmental delay, impaired growth, dysmorphic facies, and axonal neuropathy (OMIM:619090, 5/25)
- MPLKIP: Trichothiodystrophy (ORPHA:33364, occasional)
- MRPS34: combined oxidative phosphorylation deficiency 32 (OMIM:617664, 2/6)
- MT-ATP6: Mitochondrial DNA-associated Leigh syndrome (ORPHA:255210, frequent); Familial infantile bilateral striatal necrosis (ORPHA:225154, frequent)
- MT-ND1: Mitochondrial DNA-associated Leigh syndrome (ORPHA:255210, frequent)
- MT-ND2: Mitochondrial DNA-associated Leigh syndrome (ORPHA:255210, frequent)
- MT-ND3: Mitochondrial DNA-associated Leigh syndrome (ORPHA:255210, frequent)
- MT-ND4: Mitochondrial DNA-associated Leigh syndrome (ORPHA:255210, frequent)
- MT-ND5: Mitochondrial DNA-associated Leigh syndrome (ORPHA:255210, frequent)
- MT-ND6 (mitochondrially encoded NADH dehydrogenase 6): Mitochondrial DNA-associated Leigh syndrome (ORPHA:255210, frequent)
- MT-TF: MERRF syndrome (OMIM:545000)
- MT-TH: MERRF syndrome (OMIM:545000)
- MT-TI: MERRF syndrome (OMIM:545000)
- MT-TK: Mitochondrial DNA-associated Leigh syndrome (ORPHA:255210, frequent); MERRF syndrome (OMIM:545000)
- MT-TL1: Mitochondrial DNA-associated Leigh syndrome (ORPHA:255210, frequent); MERRF syndrome (OMIM:545000)
- MT-TP: MERRF syndrome (OMIM:545000)
- MT-TS1: MERRF syndrome (OMIM:545000)
- MT-TS2: MERRF syndrome (OMIM:545000)
- MT-TV: Mitochondrial DNA-associated Leigh syndrome (ORPHA:255210, frequent)
- MT-TW: Mitochondrial DNA-associated Leigh syndrome (ORPHA:255210, frequent)
- MTHFS: neurodevelopmental disorder with microcephaly, epilepsy, and hypomyelination (OMIM:618367, 2/2)
- MTO1: mitochondrial hypertrophic cardiomyopathy with lactic acidosis due to MTO1 deficiency (OMIM:614702, occasional)
- MTR: methylcobalamin deficiency type cblG (OMIM:250940, 1/3)
- MTRFR: Autosomal recessive spastic paraplegia type 55 (ORPHA:320375, frequent)
- MYO5A: Neuroectodermal melanolysosomal disease (ORPHA:33445, occasional)
- NACC1: Severe neurodevelopmental disorder with feeding difficulties-stereotypic hand movement-bilateral cataract (ORPHA:500545, occasional); neurodevelopmental disorder with epilepsy, cataracts, feeding difficulties, and delayed brain myelination (OMIM:617393)
- NADK2: progressive encephalopathy with leukodystrophy due to DECR deficiency (OMIM:616034, 1/1)
- NAGA: alpha-N-acetylgalactosaminidase deficiency type 1 (OMIM:609241); Alpha-N-acetylgalactosaminidase deficiency type 1 (ORPHA:79279, very frequent)
- NARS2: combined oxidative phosphorylation defect type 24 (OMIM:616239)
- NAXE: NAD(P)HX epimerase deficiency (ORPHA:555407, occasional)
- NCF1: Williams syndrome (ORPHA:904, frequent)
- NDUFA2: mitochondrial complex I deficiency, nuclear type 13 (OMIM:618235, 1/2)
- NDUFA6: mitochondrial complex I deficiency, nuclear type 33 (OMIM:618253, 1/4)
- NDUFAF5: mitochondrial complex I deficiency, nuclear type 16 (OMIM:618238, 2/2)
- NDUFC2: mitochondrial complex I deficiency, nuclear type 36 (OMIM:619170, 2/3)
- NDUFS4: mitochondrial complex I deficiency, nuclear type 1 (OMIM:252010)
- NDUFV1: mitochondrial complex I deficiency, nuclear type 4 (OMIM:618225, 1/2)
- NDUFV2: mitochondrial complex I deficiency, nuclear type 7 (OMIM:618229)
- NECAP1: Non-specific early-onset epileptic encephalopathy (ORPHA:442835, occasional)
- NEFH: Amyotrophic lateral sclerosis (ORPHA:803, frequent); amyotrophic lateral sclerosis type 1 (OMIM:105400)
- NEFL: Charcot-Marie-Tooth disease dominant intermediate G (OMIM:617882, very rare)
- NEK1: amyotrophic lateral sclerosis, susceptibility to, 24 (OMIM:617892, 1/3); Amyotrophic lateral sclerosis (ORPHA:803, frequent)
- NEU1: Juvenile sialidosis type 2 (ORPHA:93399, occasional); Congenital sialidosis type 2 (ORPHA:93400, occasional)
- NEUROD2: Early infantile developmental and epileptic encephalopathy (ORPHA:1934, occasional)
- NHLRC1: Lafora disease (ORPHA:501, frequent)
- NIT1: brain small vessel disease 4 (OMIM:621313, 1/1)
- NKX6-2: spastic ataxia 8, autosomal recessive, with hypomyelinating leukodystrophy (OMIM:617560, 16/16)
- NODAL (nodal growth differentiation factor): Midline interhemispheric variant of holoprosencephaly (ORPHA:93926, frequent); Lobar holoprosencephaly (ORPHA:93924, occasional); Alobar holoprosencephaly (ORPHA:93925, frequent); 1 more
- NOTCH3: CADASIL (ORPHA:136, occasional); autosomal recessive cerebral arteriopathy with subcortical infarcts and leukoencephalopathy 1 (OMIM:621295, 10/16)
- NOVA2 (NOVA alternative splicing regulator 2): neurodevelopmental disorder with or without autistic features and/or structural brain abnormalities (OMIM:618859, 4/6)
- NPC1: Niemann-Pick disease, type C1 (OMIM:257220)
- NPC2: Niemann-Pick disease, type C2 (OMIM:607625)
- NPHP1: Bardet-Biedl syndrome (ORPHA:110, occasional)
- NR2F1: Optic atrophy-intellectual disability syndrome (ORPHA:401777, very rare); Bosch-Boonstra-Schaaf optic atrophy syndrome (OMIM:615722, 1/6)
- NSD1: Weaver syndrome (ORPHA:3447, very frequent)
- NSUN2: intellectual developmental disorder, autosomal recessive 5 (OMIM:611091)
- NTNG1: Atypical Rett syndrome (ORPHA:3095, frequent)
- NTNG2: neurodevelopmental disorder with behavioral abnormalities, absent speech, and hypotonia (OMIM:618718, 6/16)
- NTRK2: Non-specific early-onset epileptic encephalopathy (ORPHA:442835, occasional)
- NUBPL: mitochondrial complex I deficiency, nuclear type 21 (OMIM:618242, 1/1)
- NUP214: encephalopathy, acute, infection-induced, susceptibility to, 9 (OMIM:618426)
- NUP54: Familial infantile bilateral striatal necrosis (ORPHA:225154, frequent)
- NUP62: Familial infantile bilateral striatal necrosis (ORPHA:225154, frequent); familial infantile bilateral striatal necrosis (OMIM:271930)
- NUS1: Non-specific early-onset epileptic encephalopathy (ORPHA:442835, occasional)
- OCLN: Pseudo-TORCH syndrome type 1 (ORPHA:1229, very frequent); pseudo-TORCH syndrome 1 (OMIM:251290)
- ODC1: Global developmental delay-alopecia-macrocephaly-facial dysmorphism-structural brain anomalies syndrome (ORPHA:544488, occasional)
- OPA1: Autosomal dominant optic atrophy, classic form (ORPHA:98673, very rare); optic atrophy with or without deafness, ophthalmoplegia, myopathy, ataxia, and neuropathy (OMIM:125250, occasional)
- OPA3: 3-methylglutaconic aciduria type 3 (OMIM:258501)
- OPHN1: intellectual developmental disorder, X-linked, syndromic, Billuart type (OMIM:300486)
- OPTN: Amyotrophic lateral sclerosis (ORPHA:803, frequent)
- OSGEP: Galloway-Mowat syndrome 3 (OMIM:617729)
- OTUD6B (OTU deubiquitinase 6B): Early-onset seizures-distal limb anomalies-facial dysmorphism-global developmental delay syndrome (ORPHA:505237, occasional)
- PACS2: Non-specific early-onset epileptic encephalopathy (ORPHA:442835, occasional)
- PANK2: pantothenate kinase-associated neurodegeneration (OMIM:234200, 13/52); Atypical pantothenate kinase-associated neurodegeneration (ORPHA:216873, frequent); Classic pantothenate kinase-associated neurodegeneration (ORPHA:216866, frequent)
- PARK7: Young-onset Parkinson disease (ORPHA:2828, occasional)
- PARS2: Non-specific early-onset epileptic encephalopathy (ORPHA:442835, occasional); developmental and epileptic encephalopathy, 75 (OMIM:618437)
- PCLO: pontocerebellar hypoplasia type 3 (OMIM:608027)
- PCYT2: spastic paraplegia 82, autosomal recessive (OMIM:618770, 5/5)
- PEX1: Infantile Refsum disease (ORPHA:772, frequent)
- PEX10: Infantile Refsum disease (ORPHA:772, frequent)
- PEX11B: Infantile Refsum disease (ORPHA:772, frequent)
- PEX12: Infantile Refsum disease (ORPHA:772, frequent)
- PEX13: Infantile Refsum disease (ORPHA:772, frequent)
- PEX14: Infantile Refsum disease (ORPHA:772, frequent)
- PEX16: Infantile Refsum disease (ORPHA:772, frequent); peroxisome biogenesis disorder 8B (OMIM:614877, 2/4)
- PEX19: Infantile Refsum disease (ORPHA:772, frequent)
- PEX2: Infantile Refsum disease (ORPHA:772, frequent)
- PEX26: Infantile Refsum disease (ORPHA:772, frequent)
- PEX3: Infantile Refsum disease (ORPHA:772, frequent)
- PEX5 (peroxisomal biogenesis factor 5): Infantile Refsum disease (ORPHA:772, frequent)
- PEX6: Infantile Refsum disease (ORPHA:772, frequent)
- PEX7: rhizomelic chondrodysplasia punctata type 1 (OMIM:215100)
- PFN1: amyotrophic lateral sclerosis type 18 (OMIM:614808); Amyotrophic lateral sclerosis (ORPHA:803, frequent)
- PGAP1: intellectual disability, autosomal recessive 42 (OMIM:615802, 2/2)
- PHGDH: 3-phosphoglycerate dehydrogenase deficiency, infantile/juvenile form (ORPHA:79351, frequent)
- PI4K2A: neurodevelopmental disorder with hyperkinetic movements, seizures, and structural brain abnormalities (OMIM:620732, 2/2)
- PI4KA: Bilateral perisylvian polymicrogyria (ORPHA:98889, frequent)
- PIGA: NEURODEVELOPMENTAL DISORDER WITH EPILEPSY AND HEMOCHROMATOSIS (OMIM:301072, 2/6); multiple congenital anomalies-hypotonia-seizures syndrome 2 (OMIM:300868, 2/2)
- PIGN: multiple congenital anomalies-hypotonia-seizures syndrome 1 (OMIM:614080)
- PIGP: Early infantile developmental and epileptic encephalopathy (ORPHA:1934, occasional)
- PIGQ: Early infantile developmental and epileptic encephalopathy (ORPHA:1934, occasional)
- PIGU: glycosylphosphatidylinositol biosynthesis defect 21 (OMIM:618590, 2/5)
- PINK1: Young-onset Parkinson disease (ORPHA:2828, occasional)
- PLA2G6: PLA2G6-related neurodegeneration, adult-onset (ORPHA:199351, frequent); autosomal recessive Parkinson disease 14 (OMIM:612953, 1/2); neurodegeneration with brain iron accumulation 2B (OMIM:610217); 1 more
- PLCB1 (phospholipase C beta 1): developmental and epileptic encephalopathy, 12 (OMIM:613722, 1/1)
- PLCH1: Alobar holoprosencephaly (ORPHA:93925, frequent)
- PLP1: Spastic paraplegia type 2 (ORPHA:99015, very frequent); Pelizaeus-Merzbacher disease, classic form (ORPHA:280219, frequent)
- PMPCA: autosomal recessive spinocerebellar ataxia 2 (OMIM:213200); Autosomal recessive cerebelloparenchymal disorder type 3 (ORPHA:1170, occasional)
- PMPCB: multiple mitochondrial dysfunctions syndrome 6 (OMIM:617954)
- PNKP: Early infantile developmental and epileptic encephalopathy (ORPHA:1934, occasional)
- PNP (purine nucleoside phosphorylase): Purine nucleoside phosphorylase deficiency (ORPHA:760, occasional)
- PNPLA6: Boucher-Neuhauser syndrome (OMIM:215470, 3/9)
- PNPLA8: mitochondrial myopathy-lactic acidosis-deafness syndrome (OMIM:251950, 1/1)
- PODXL: Young-onset Parkinson disease (ORPHA:2828, occasional)
- POLA1: X-linked intellectual disability, van Esch type (OMIM:301030, 1/9)
- POLG: Alpers-Huttenlocher syndrome (ORPHA:726, frequent)
- POLR1A: leukodystrophy, hypomyelinating, 27 (OMIM:620675, 3/3)
- POLR1C: leukodystrophy, hypomyelinating, 11 (OMIM:616494, 6/8)
- POLR3A: Tremor-ataxia-central hypomyelination syndrome (ORPHA:447896, frequent); Wiedemann-Rautenstrauch syndrome (ORPHA:3455, frequent); leukodystrophy, hypomyelinating, 7, with or without oligodontia and/or hypogonadotropic hypogonadism (OMIM:607694)
- POLR3B: leukodystrophy, hypomyelinating, 8, with or without oligodontia and/or hypogonadotropic hypogonadism (OMIM:614381, 3/7); Charcot-Marie-Tooth disease, demyelinating, IIA 1I (OMIM:619742, 4/6); leukodystrophy, hypomyelinating, 7, with or without oligodontia and/or hypogonadotropic hypogonadism (OMIM:607694)
- POMGNT1: muscular dystrophy-dystroglycanopathy (congenital with brain and eye anomalies), type A3 (OMIM:253280)
- POU3F3: snijders blok-fisher syndrome (OMIM:618604, 1/19)
- PPIB (peptidylprolyl isomerase B): Autosomal dominant optic atrophy, classic form (ORPHA:98673, very rare)
- PPP1R15B: microcephaly, short stature, and impaired glucose metabolism 2 (OMIM:616817)
- PPP3CA: Non-specific early-onset epileptic encephalopathy (ORPHA:442835, occasional); developmental and epileptic encephalopathy 91 (OMIM:617711, 1/6)
- PPT1: neuronal ceroid lipofuscinosis 1 (OMIM:256730)
- PQBP1: X-linked intellectual disability, Sutherland-Haan type (ORPHA:93950, frequent); X-linked intellectual disability, Golabi-Ito-Hall type (ORPHA:93947, frequent); Renpenning syndrome (OMIM:309500, 13/33)
- PRDM8: early-onset Lafora body disease (OMIM:616640)
